Kinase: JAK2 (Janus kinase 2)
Species: Homo sapiens
Database: KEA3, HIPPIE library
Content: binding partners from HIPPIE

Interacting proteins (156):
ABL1, AGTR1, ALK, ARL11, ASB2, ASS1, BCAR1, BCR, BRCA1, BTK, CAMK2B, CBL, CCR1, CCR2, CCR4, CCR5, CCR7, CCR8, CD4, CDKN1B, CNTFR, CRLF2, CSF2RB, CSF3R, CTLA4,
CXCR4, CXCR6, DTX3L, EGFR, ELP2, EMD, EPOR, ERBB2, ERBB3, EZH2, FES, FGFR1, FYN, G3BP1, GHR, GRB10, GRB2, GTF2I, HDAC6, HES1, HES5, HNRNPL, HSFY1, HSP90AA1, HSP90AB1,
HSPA8, HTR2A, IFNAR1, IFNGR1, IGF1R, IKBKG, IL10RA, IL10RB, IL12RB1, IL12RB2, IL20RA, IL21R, IL22RA1, IL23R, IL2RB, IL2RG, IL3RA, IL4R, IL5RA, IL6ST, INSR, IRS1, IRS2, JAK1, JAK2,
JAK3, KIT, KPNB1, LCK, LEPR, LIFR, LYN, MAP3K11, MAP3K5, MDK, MPL, MST1R, NAP1L1, NCK1, NFKB1, NFKB2, NFKBIA, OSMR, PDGFRB, PICALM, PIK3CA, PIK3R1, PIK3R2, PKD1, PKM,
PLCG1, PLCG2, PPIA, PPP1CC, PPP2CA, PPP2R1B, PPP2R5A, PRLR, PRMT5, PTAFR, PTK2, PTK2B, PTPA, PTPN1, PTPN11, PTPN12, PTPN6, PTPRC, PTPRJ, RAF1, RARA, RBMX, RCN1, RNF123, SH2B1,
SH2B2, SHC1, SINHCAF, SIRPA, SKP2, SLC2A1, SOCS1, SOCS3, SOCS5, SOCS7, SRC, STAM, STAM2, STAP2, STAT1, STAT2, STAT3, STAT5A, STAT5B, STAT6, TEC, TNFRSF1A, TRAF6, TSHR, TUB,
TYK2, UBASH3B, UBP1, VAV1, VHL, YES1
